Organism: Drosophila melanogaster
Source: Gene Ontology annotations
Aspect: cellular component
Evidence codes: IBA biological aspect of ancestor; IC inferred by curator; IDA direct assay; IEA electronic annotation

Genes annotated directly (5):
- Gycbeta100B (Guanylyl cyclase beta-subunit at 100B): part of, IDA PMID:7797526; IBA
- Gyc89Db (Guanylyl cyclase at 89Db): part of, IC PMID:15159437; IC PMID:15485853; IDA PMID:16341244; IBA; 1 more
- Gyc88E (Guanylyl cyclase at 88E): part of, IC PMID:15159437; IC PMID:15485853; IDA PMID:16341244; IDA PMID:18044974; 1 more
- Gyc89Da (Guanylyl cyclase at 89Da): part of, IC PMID:15485853; IDA PMID:16341244; IBA; IEA
- Gycalpha99B (Guanylyl cyclase alpha-subunit at 99B): part of, IDA PMID:7797526; IBA

GO term: guanylate cyclase complex, soluble
Complex that possesses guanylate cyclase activity and is not bound to a membrane.
Identifier: GO:0008074
Parent terms: is a catalytic complex; part of cytosol
